Organism: Gallus gallus
Source: Gene Ontology annotations
Aspect: cellular component
Evidence codes: IBA biological aspect of ancestor; IEA electronic annotation

Genes annotated directly (2):
- EPC2 (enhancer of polycomb homolog 2): part of, IBA
- ING3 (inhibitor of growth family member 3): part of, IEA

GO term: piccolo histone acetyltransferase complex
A heterotrimeric H4/H2A histone acetyltransferase complex with a substrate preference of chromatin over free histones. It contains a subset of the proteins found in the larger NuA4 histone acetyltransferase complex; for example, the S. cerevisiae complex contains Esa1p, Yng2p, and Epl1p.
Identifier: GO:0032777
Parent terms: is a protein-containing complex
